# protein transport by the Tat complex

Organism: Escherichia coli K-12
Source: Gene Ontology annotations
Aspect: biological process
Evidence codes: EXP inferred from experiment; IBA biological aspect of ancestor; IDA direct assay; IEA electronic annotation; NAS non-traceable author statement

The process in which folded proteins are transported across cytoplasmic membranes of bacteria and membranes of organelles derived from bacteria (chloroplasts and mitochondria) by the TAT complex.

Genes annotated directly (4):
- tatE (twin arginine protein translocation system - TatE protein): acts upstream of or within, EXP PMID:9649434 | involved in, NAS PMID:29358647; IEA; IBA
- tatA (twin arginine protein translocation system - TatA protein): acts upstream of or within, IDA PMID:11350936; EXP PMID:9649434 | involved in, NAS PMID:29358647; IEA; IBA
- tatB (twin arginine protein translocation system - TatB protein): acts upstream of or within, IDA PMID:11350936 | involved in, NAS PMID:29358647; IEA; IBA
- tatC (twin arginine protein translocation system - TatC protein): acts upstream of or within, IDA PMID:11350936 | involved in, NAS PMID:29358647; IBA; IEA

Complexes and other annotated entities (1):
- Twin-arginine translocation complex: involved in, NAS PMID:29358647

Identifier: GO:0043953
Synonyms: twin-arginine translocation pathway
Parent terms: is a protein transmembrane transport
